transforming growth factor beta receptor activity, type I
Drosophila melanogaster, Gene Ontology annotations

Combining with a complex of transforming growth factor beta and a type II TGF-beta receptor to initiate a change in cell activity; upon binding, acts as a downstream transducer of TGF-beta signals.

Identifier: GO:0005025
Synonyms: type I TGF-beta receptor activity; type I TGFbeta receptor activity; type I transforming growth factor beta receptor activity
Parent terms: is a transforming growth factor beta receptor activity
Aspect: molecular function
Evidence codes: IBA biological aspect of ancestor

Genes annotated directly (1):
- sax (saxophone): enables, IBA
